Curated Gene Ontology annotations of one organism
Evidence codes: ISS sequence or structural similarity

cytoplasm (cellular component, GO:0005737)
- rpl-27a (Large ribosomal subunit protein uL15): located in, ISS

cytoplasmic side of rough endoplasmic reticulum membrane (cellular component, GO:0098556)
- rpl-27a: located in, ISS

large ribosomal subunit (cellular component, GO:0015934)
- rpl-27a: part of, ISS

rough endoplasmic reticulum (cellular component, GO:0005791)
- rpl-27a: located in, ISS

Organism: Oscheius tipulae
